Gene set: synostosis involving bones of the feet
Species: Homo sapiens
Database: Harmonizome dataset HPO Gene-Disease Associations
Link: http://compbio.charite.de/hpoweb/showterm?id=HP:0009140
Set type: phenotype
Association: gene-phenotype associations by mapping disease genes to disease phenotypes
Measurement: association by data aggregation

Genes (30):
- CHSY1 (chondroitin sulfate synthase 1)
- SALL1 (spalt like transcription factor 1)
- MMP14 (matrix metallopeptidase 14)
- MKKS (MKKS centrosomal shuttling protein)
- TPM2 (tropomyosin 2)
- NOG (noggin)
- SLC35D1 (solute carrier family 35 member D1)
- SMOC1 (SPARC related modular calcium binding 1)
- FLNB (filamin B)
- ATP7A (ATPase copper transporting alpha)
- FBLN1 (fibulin 1)
- TNNT3 (troponin T3, fast skeletal type)
- POR (cytochrome p450 oxidoreductase)
- FGFR3 (fibroblast growth factor receptor 3)
- HOXA13 (homeobox A13)
- BMPR1B (bone morphogenetic protein receptor type 1B)
- FGF9 (fibroblast growth factor 9)
- FGFR2 (fibroblast growth factor receptor 2)
- OFD1 (OFD1 centriole and centriolar satellite protein)
- MMP2 (matrix metallopeptidase 2)
- SULF1 (sulfatase 1)
- WNT7A (Wnt family member 7A)
- FNBP4 (formin binding protein 4)
- SLCO5A1 (solute carrier organic anion transporter family member 5A1)
- MIPOL1 (mirror-image polydactyly 1)
- FGFR1 (fibroblast growth factor receptor 1)
- TNNI2 (troponin I2, fast skeletal type)
- GDF5 (growth differentiation factor 5)
- MYH3 (myosin heavy chain 3)
- FLNA (filamin A)
